PMC10066577-mmc4.xlsx-TableS3 GeneSets-DEMAGALHAES AGING UP
Homo sapiens, Enrichr library Rummagene signatures

Study: PMC10066577
Set type: gene sets mined from supplementary tables of open-access papers
Resource: https://rummagene.com/

Labelled up (63):
- ADIPOR2 (adiponectin receptor 2)
- ANXA3 (annexin A3)
- ANXA5 (annexin A5)
- APOD (apolipoprotein D)
- B2M (beta-2-microglobulin)
- C1QA (complement C1q A chain)
- C1QB (complement C1q B chain)
- C1QC (complement C1q C chain)
- C3 (complement C3)
- C4A (complement C4A (Chido/Rodgers blood group))
- C4B (complement C4B (Chido/Rodgers blood group))
- C4B_2 (complement component 4B (Chido/Rodgers blood group), copy 2)
- CLIC4 (CLIC family member 4)
- CLU (clusterin)
- CTSS (cathepsin S)
- DCLK1 (doublecortin like kinase 1)
- DERL1 (derlin 1)
- EFCAB14 (EF-hand calcium binding domain 14)
- EFEMP1 (EGF-like fibulin extracellular matrix protein 1)
- FCGR2A (Fc gamma receptor IIa)
- FCGR2B (Fc gamma receptor IIb)
- FCGR2C (Fc gamma receptor IIc (gene/pseudogene))
- GBP1 (guanylate binding protein 1)
- GBP2 (guanylate binding protein 2)
- GBP3 (guanylate binding protein 3)
- GFAP (glial fibrillary acidic protein)
- GNS (glucosamine (N-acetyl)-6-sulfatase)
- GPNMB (glycoprotein nmb)
- GSTA1 (glutathione S-transferase alpha 1)
- GSTA2 (glutathione S-transferase alpha 2)
- GSTA3 (glutathione S-transferase alpha 3)
- GSTA5 (glutathione S-transferase alpha 5)
- H1-2 (H1.2 linker histone, cluster member)
- HBA1 (hemoglobin subunit alpha 1)
- HBA2 (hemoglobin subunit alpha 2)
- HCST (hematopoietic cell signal transducer)
- IL33 (interleukin 33)
- JCHAIN (joining chain of multimeric IgA and IgM)
- LAPTM5 (lysosomal protein transmembrane 5)
- LGALS3 (galectin 3)
- LITAF (lipopolysaccharide induced TNF factor)
- LYZ (lysozyme)
- MGST1 (microsomal glutathione S-transferase 1)
- MPEG1 (macrophage expressed 1)
- MSN (moesin)
- MT1X (metallothionein 1X)
- MT2A (metallothionein 2A)
- NDRG1 (N-myc downstream regulated 1)
- NPC2 (NPC intracellular cholesterol transporter 2)
- PCSK6 (proprotein convertase subtilisin/kexin type 6)
- PSMD11 (proteasome 26S subunit, non-ATPase 11)
- PTGES3 (prostaglandin E synthase 3)
- RASA3 (RAS p21 protein activator 3)
- RNF213 (ring finger protein 213)
- S100A4 (S100 calcium binding protein A4)
- S100A6 (S100 calcium binding protein A6)
- SERPING1 (serpin family G member 1)
- SGK1 (serum/glucocorticoid regulated kinase 1)
- SPP1 (secreted phosphoprotein 1)
- TMED10 (transmembrane p24 trafficking protein 10)
- TXNIP (thioredoxin interacting protein)
- VAT1 (vesicle amine transport 1)
- VWF (von Willebrand factor)
